# RUNX2 (RUNX family transcription factor 2) (part 4 of 4)

Organism: Homo sapiens
Source: TFLink, small- and large-scale evidence

Targets, continued:
GTF2F1, CHCHD4, GFPT2, OAS3, S100A13, LSM8, CDKN2A, RNF103, SCFD2, CLASP2, TENM2, SLC19A3, NABP2, NCS1, RTN4RL2, KLC2, GOLGA1, GPR68, XRRA1, GLMN, NSMCE1, NAGLU, PDIA4, PPCS, FBRS,
ZDHHC13, SPRYD3, ING5, SPIRE1, SOX13, KCNF1, RAI1, JUN, PDGFD, PDZRN3, PRELID1, SMAD6, TMEM253, PHLDB1, RASD1, TPM1, DGKD, BAG2, KIF22, RPIA, MMP13, AIFM1, PPHLN1, SLC12A2, SEC11C,
HIP1, SNRPE, DNAH1, ZNF276, COA7, TRIP10, SIRT4, KCNJ4, ELL3, TESK2, PARVG, MAPK10, GAD2, UROD, MARCHF8, RPAP1, FAM133B, SLC1A5, ZP1, SH3BP4, FAAP20, THBS2, JAZF1, STIM1, SLC12A4,
VPS26A, SESN3, MRPL20, SDCBP, WSB1, KRTAP6-3, HS2ST1, CFH, TARBP1, PITX2, PSAT1, ABCC1, CADM4, P2RY1, SAV1, AGRN, PKN2, STRBP, ATP6AP1, EFR3A, ZNG1C, SEC24B, PRPF38B, BTAF1, METTL4,
LGI2, PRPF18, RBX1, PTGER4, PRKAG2, EIF4EBP3, GDPGP1, IKBKG, ZNF653, CALHM3, CASC3, KLHL26, ZNF696, COX6A1, ZNF215, SLC25A23, ATP2B4, DDX47, SPTBN1, SSR1, ODF4, TNNT2, PPP4R2, CXCL2, CTSD,
HIPK1, GPAA1, C20orf96, ITGB1BP1, NPHP4, PPP1R9A, RHOB, SIAH2, TNFAIP6, MPPE1, TEAD1, GFOD2, OSBPL11, ZBTB4, MYH14, GUCA2A, ASPNAT, UBB, C14orf132, EIF3J, PTPRA, ANLN, ACP3, HABP4, SERTAD1,
VAC14, RPL5, BPHL, KIAA1549L, CCDC92, ENTPD8, CRYAB, TRAPPC10, IL23A, BECN1, FBN1, GBGT1, FOXH1, TMEM140, CHIC1, POLR3A, CD300LD, GID4, PPP6R2, S100A2, ITGB6, C3orf86P, NAA60, FAM76B, PPP1R14C,
ORMDL3, IRX3, BMP4, CLHC1, HPS6, HNRNPA2B1, IL27, CNP, SPP1, EIF4H, PINK1, SAMD15, ZNF511, NMB, PTPRJ, IFT57, JSRP1, ATP13A1, FRMPD4, ICAM5, CLEC2D, NOX4, STIM2, NEK10, PPP1R15B,
FOXP1, UBR1, RASSF1, DOLK, RHOC, RGS5, TRAPPC2B, GSN, ARHGAP1, SLC25A37, USP5, DNAJB12, XPR1, STX17, MYL12B, APAF1, WDR83, ZNF652, ENPP3, PLPP5, GLTP, PPWD1, SARM1, PEX13, UBAP2,
PDCD2L, DNAJC8, KCNJ3, MS4A5, DMGDH, SUMO1, ROM1, TOP2B, ZCRB1, ENTPD4, UBE3D, ZNF761, TBC1D23, CCDC85B, DKFZp434P228, STT3B, NOD1, CFAP45, TMEM53, PDE12, SVOP, LIMCH1, ARL15, FRMD8, SYNPR,
NBPF19, ADSL, ZNF655, CXCL16, WBP4, MBIP, CCDC43, TIPARP, COPRS, LRRC8C, ZNF763, ADAMTS7, CDKL2, PPP1R7, SEC24C, EPHA4, NPC1L1, DHX36, CYBRD1, ILF2, CTSS, ZBTB3, TRAPPC2L, RRS1, PHF8,
SAMHD1, FBXO33, CAB39, SOX15, PINLYP, KIAA1671, MTERF1, GLIPR2, PPM1G, MED11, FLYWCH1, PRPF8, SRFBP1, KLHL38, COL17A1, CNPY3, LPIN3, ZNF442, COA4, PHKA1, TRIP4, IL7, LSM14A, ODR4, PLPPR3,
TRDJ2, BAMBI, NDST1, ERP44, AGL, GPR137C, GGT7, ADPRS, XAGE5, RBM43, BET1L, ANAPC10, CENPL, CLIP1, IFT38, SIRAL2, SLC5A5, SUGP2, SLC9A9, ERO1A, CPE, GEMIN5, NXF3, FBXO48, THNSL1,
ERAL1, DUT, TWF1, MNAT1, BIN1, PTPRM, DCTN3, CAPZB, FLT3, PANX3, MMP2, TPT1, NLN, ALDOC, LCMT2, APBB3, SLC2A13, TAF1B, ENTR1, DPYSL5, SDF4, DBT, RAB1B, KCTD5, MRPS7,
TLCD4-RWDD3, TIGIT, KRT75, CPLANE1, FTH1, PIGO, PCGF6, PLEKHG5, EID2B, EPG5, PPP1R3F, SLC38A1, PRSS23, COX10, USP27X, C1orf174, PPFIA1, UBR3, ABI3BP, ST6GALNAC6, UBE2D3, ZNF513, EDEM2, PLXNB2, UPRT,
ARPC4-TTLL3, UTP15, RHBDD3, LRIG2, LYPD6, SCGB2B2, TMEM170B, USP12, MFAP3, CSDE1, BCKDHB, VPS25, SLC2A1, EIF2B3, CAPZA2, FOXO6, SPART, NPTX1, CHST10, TMPRSS13, SYNPO, DEPTOR, GPSM1, TEX54, SFN,
FAM3C, FGF8, ARMC10, HECTD4, RAD51AP1, ATAD2B, LFNG, HID1, DSN1, MAGEA1, NTMT2, WDFY2, GCLC, PTP4A2, ADAMTS15, FEZ1, DEGS2, CNOT10, WDR70, FZD10, CPEB2, RACGAP1, PABIR1, KCNJ11, RAB1A,
ITGA6, YLPM1, MTURN, S1PR3, PSMA4, PAPSS2, GNB2, DDX19B, KCNAB1, HOGA1, CLDN10, SUSD2, CCDC34, POLA1, PRICKLE4, FKBP1C, COL15A1, IDO1, RAP1GDS1, TRAJ52, KARS1, WASHC2A, NXPH1, GNAL, NFIX,
ZC3H12C, PCDH20, VXN, SCAP, ST6GALNAC3, FLT4, AGK, CRLF3, CHRNB4, C1orf53, ZNF865, ABCC10, SUCO, POU2AF3, ILRUN, SLC38A2, SLC27A6, ADAMTS9, MYO3B, GADD45B, UBL4A, RUMY1, TOMM20, STMND1, ATP7A,
ZDHHC23, IFITM2, SLC22A11, SEC16B, SLC4A7, CHRDL1, MTHFD2L, SIAE, TSPAN19, GPR35, OTULIN, ITGA1, ZNF30, RAB11FIP2, WNK1, RAB24, CHD2, MYNN, OTUD1, GALK2, ZNRD2, DHX40, ZNF747, OR51E1, CSRNP2,
DGKA, PDHA1, C14orf180, THBS3, SMIM14, EHBP1, DIP2A, LACTB2, DHTKD1, PRKAR1B, PCED1B, FZD3, NPEPL1, S100A10, OR10H5, BMS1, CUL4B, STAU1, DZIP3, SRCIN1, BCL2L1, RC3H2, EFEMP2, MANSC4, C6orf132,
FGF11, ARCN1, RCN3, GATB, FGF7, SACM1L, ZRSR2, ZNF526, PRKCH, CLCN6, SPATA4, ARRDC2, LEF1, SEPTIN3, RFTN1, SMIM10L2B, RAB5C, GDF15, KIF27, TTL, MEAK7, CAPRIN1, METTL23, ZNF441, PIK3R1,
ZNF644, POU3F3, ZNF512, TMEM179, CDPF1, ZBTB26, SNX29, ATXN7, NAPB, CLDN23, AS3MT, LSM4, ZNF620, MTMR7, H2BC3, HNRNPH3, TSPAN5, EIF4E3, ZNF608, ARHGAP27, SCAMP5, MAP3K7CL, UBE2L5, TECTA, USO1,
DUSP23, ROMO1, RNASE7, CBLB, SERPING1, FNDC3B, CC2D1A, DOCK11, CAMK1D, CSF1, AKAP9, ZSCAN2, NUP107, YPEL1, ANKRD11, HOXA13, ZDHHC17, SLC33A1, DCANP1, MAGEE1, ANKLE2, ZNF181, ATG3, RESF1, ERBB3,
LOX, LENG8, AKAP8, LOC112694756, ALPK2, YBEY, TGFBRAP1, ABCC12, CCDC112, ARSI, NPTX2, DLST, NIT1, RNASEH2B, PCYOX1, RFX1, RNF152, IRX5, VSTM4, PLPPR5, CTDSP1, CAGE1, ERN1, DNAAF4, AMOTL1,
TOMM22, LRATD1, CCT5, UNC13D, TINCR, SPRYD4, APC2, SYNGR2, CAAP1, CAPS2, FRMD6, LRRC8B, MLC1, MTHFR, PTGR2, ZNF764, DAOA, PCK2, ABCG4, CDH5, SDF2, ZBED4, EOLA2, ZDHHC9, AK5,
STX11, TMT1B, ANP32E, QPCTL, SNX10, BRCA1, PEF1, STRN3, FOXL1, GTF3C2, ADPGK, TRPV6, YWHAQ, PC, BAG3, UBXN1, PRR16, CELA2A, RGL2, CCDC169, RAB4B, KMT5B, CDC37L1, MRPS18C, GPR143,
IL27RA, SFTA3, LVRN, KIAA1210, NDUFA5, SLC50A1, CXCL12, LRRC42, CYSRT1, SHLD3, TMPRSS3, PAAT, RNF227, IER3, HAPLN3, NHEJ1, NFKBIL1, ATP9B, CPA3, ITGB2, RUVBL1, FOXP4, CASKIN2, ABLIM3, ADGRV1,
ACVR2B, SCO2, ZNF266, HOATZ, CSTF1, NSMCE4A, TNFRSF10D, DNAJB11, EHMT2, ZNF19, TNS2, CRACR2B, CAPN13, DGCR8, TTLL11, SLC39A8, AK4, LPAR5, SLC12A5, SPACA9, ESRP2, SLC9C1, SGO2, DARS2, CST3,
REPS1, PLAAT2, GPHRB, ALDH1A2, FYRD1, RGS10, PATJ, NAPA, SP8, EFCAB10, OCRL, NPIPB2, EPS8L1, MFNG, MOB3A, CSK, INTS6, ANKRD23, EIF2AK2, RPRD2, COPB2, CIZ1, CCNK, PSMC3IP, ACP7,
USP51, STX10, CEP70, TMEM256-PLSCR3, RHBDF2, GFPT1, ARMH1, DIRAS1, WAC, GNAT2, CCDC77, SAFB2, SMC1A, ZP4, TCEAL8, GANC, ATG2B, TULP2, TRIM38, HOMER3, WNT7A, DMAC2, PDCD7, RMP64, ELSPBP1,
KMT2A, RAVER1, SLA, C7orf25, EXO1, TRMT1, RBM7, CDK5, BLOC1S2, SMIM30, TXNIP, CYP4V2, XXYLT1, EEF1AKMT2, APOL6, KASH5, ADAT1, FAM13A, ANKRD40, SPTSSA, COL1A2, RELN, TMEM43, E4F1, RSPH1,
ZNF768, SLC35C1, EPS15, UBFD1, KCNH4, FAM135A, PYGL, PGBD5, NFE2L3, FN3KRP, TRIM3, IL10, ALG14, SNX27, PNPLA8, PWWP3A, ITSN2, NKAPD1, DNASE1, WLS, POLR1G, TLNRD1, ZNF451, TEX53, CD2AP,
NOC3L, UNC5A, BDH1, PIGN, RFX2, RNMT, MRPL55, ELN, DDX54, ATOH8, ZNF321P, AAAS, HOXB3, ALDH1L2, PUSL1, XIRP1, EIF1, CEP192, DLG1, GATAD2A, MIS18A, SPTLC1, TRIM6-TRIM34, STRADB, TMEM208,
RAB6C, ZNF160, NOG, ANKRD13B, C1orf185, REEP1, CCDC28A-AS1, DCAF5, MAP3K2, SCFD1, ABCA9, NR2F2, RPS14, C18orf54, MAGI1, TBXA2R, PYCR1, KIF17, LRRC58, FPGT, PHF20L1, ARHGAP23, BCL3, PSG6, FANCG,
APLP1, PLAGL1, IBA57, DISP2, ITPR2, JMY, CKS1B, ORC2, TAF2, CAND2, PEAK1, ADSS1, MTHFS, UTRN, PRSS12, BORA, ZNF410, DORIP1, ADGRA1, ZNF518A, TIMM10, A4GALT, IKZF3, FBXO22, SGTB,
GPS1, NXPE2, IRAG1, ASPH, CALU, PHF10, SPSB3, COX18, ZGPAT, NXNL2, GABPB1, C3, IGFBP3, SLC45A4, KLHDC7A, CLPTM1, TBC1D31, DENND11, IP6K2, AASDHPPT, ZNF107, PDIA6, TASP1, PARP14, ACCS,
SPTSSB, PRR29, SHPK, COTL1, TTLL12, ARID3A, ENOX1, TEPSIN, LCE2A, ZDHHC12, SLC30A6, ZNF566, HDAC8, ELOVL3, TSSK6, SLC9B1, UBE2I, PSEN2, INTS9, CDC6, ACSS2, ZNF217, LGR6, LARP7, ATOSB,
MCIDAS, PCSK7, GGH, ANKRA2, MRPL42, LRFN4, FAM78A, CARS2, EFHC1, IPPK, TNFRSF19, GIT2, DNAJC25, OVCA2, PDE11A, NTRK1, HDAC1, SH3BP1, ABCF2, SLC44A2, HPS5, TMEM179B, TIPE3, RBM27, KCNH6,
PGAP6, TMED3, KRAS, MANEAL, PPFIBP2, TMEM258, ACTR10, TINF2, C16orf96, ARSG, MRPL11, PCNX2, C19orf53, TCF21, NECTIN2, OR2T4, IL22RA2, ADCK5, TMEM168, PYCR3, EIF4EBP2, CHAF1B, HAGHL, STK38L, MYB,
EXOC3, GARS1, HTR1D, NR4A1, FAM241B, EDEM3, TMEM240, ALDH3A1, PTCD1, SHISA4, CBFA2T3, SEL1L, ARSD, PDP1, TRMU, SLC46A3, CASTOR1, MICU2, RABL6, ORAI1, NDUFS8, PARK7, GHDC, SSUH2, NHSL1,
TTC5, LSM12, LMF1, YARS1, POMK, DGKG, FAM167A, TMEM132B, NDUFB10, ZC3H12A, GNB1L, PLEKHA2, SAXO1, SLC67A2, AVPR1B, WDR25, FASTK, ZDHHC20, TMOD1, VSIG10, PLXNB1, CMC1, GPSM3, RNASEL, COPS7A,
SEC23IP, TFE3, ULBP3, CTNNB1, LRRC4, ANAPC13, KLF13, ENOSF1, MACROD2, PRRG1, DUSP1, PPT1, ENPP2, EPHA10, FCSK, ELL2, CRIPAK, ZNF891, NID2, ASDURF, MICOS10, PURG, REX1BD, RELCH, MBOAT1,
CHSY1, SH3RF2, TRIM5, PTMS, DEMA1, SEC61G, CGREF1, MED7, DPEP2, ZDHHC16, ATOSA, ITPKC, GUF1, SH3BP5, RPL32, LPO, H2AC20, CIMIP1, ADGRE2, PDZK1, PSMA2, MMP14, RAB18, NPEPPS, ZDHHC21,
SYNE4, ARHGAP40, APEX1, FAM110B, PI16, PRUNE2, RPS9, DKK2, EXOC8, SRC, MMACHC, ST20, PPP5D1P, EMG1, CASP10, ZNF398, RIN2, RNF44, TSN, ANKRD31, TXNDC11, ATP1A3, F11R, LMBRD1, PRKG2,
IGFBP4, DNMT1, PDXP, EFNA3, FMOD, ANXA3, CLEC12B, ATF7IP2, NUBP1, ARHGAP17, FGF14, TBPL2, FAM220A, NPTXR, TMEM18, ADGRE5, ZFP14, PXK, NRF1, HTR1B, AKR1B1, RBMS1, ZBTB49, ADGRF1, ZMYND12,
ANO8, ANKRD2, NEMF, MTUS1, DRAM2, NAT14, POLDIP3, PAM16, FAM50A, C2CD5, VTA1, MOK, SCML2, RNF40, MSRA, ZNF84, SLC35F4, CRELD1, FGFR2, CELSR3, TSSK3, PHF23, CHN2, WNK3, USP33,
MTARC2, C10orf53, EYA4, SUMF2, RNF121, ARHGAP20, NXPE4, BRCA2, RPL17-C18orf32, CAMTA1, ADSS2, TRPC3, XRCC5, TMEM230, TUBA4A, GREM2, ETNK2, USP42, SLC2A10, SPOP, PTPN12, C1QBP, TDP1, P2RX4, IRX2-DT,
MDN1, UNK, HOXA1, AP3S2, OLFML2B, SORL1, VAMP7, ZNF718, CFAP299, TCOF1, BSN, ZBTB38, DAZAP1, LCTL, GPR158, ARMC5, TOB1, ERBIN, DZIP1L, NBPF14, MMS19, MID1, CGRRF1, NR2C1, ARMCX5,
SLC26A4, TRIR, TRIM21, PRICKLE1, NRIP1, FLT3LG, ANTXR1, AKR1A1, ATP6V1G1, SIPA1L3, SLCO4C1, MTMR3, SLC66A2, RGMB, OGN, ZNF33B, CD55, FMO3, ZGRF1, ARHGEF28, MIA3, AMER1, SURF4, ASB2, TRMO,
MRPS5, FAM76A, CLPB, FKBP1A, GPR141, FN1, MAPK7, UBR4, XTBD1, CUL9, ZNF43, MCL1, AGFG1, PKN3, PAQR5, ATXN1, RAB7B, CLCN2, FAM161A, PRTFDC1, KCNQ1, CYB5A, ALCAM, PPP1R37, RNF166,
ALX4, ZNF558, SAR1A, ADGRG1, LNPEP, SFTPC, HECW2, NIT2, MCAT, MIER3, SEZ6L2, PBXIP1, LAMTOR1, GPM6B, FBXO30, ALG3, NAB2, CS, HDHD2, HMMR, SRRD, SDHD, MAIP1, ANXA2, STON2,
RUSC2, ZNF428, ELOVL5, WDR62, MAPK8IP1, MTUS2, TRIB1, SOX2, PYGO1, ZNF680, NUDT4B, KNSTRN, ABCB10, ATF2, ACAT2, SLC16A13, HFM1, SLC9A8, VRK2, METTL8, HLA-DMA, PIGW, GINS4, TRMT5, TOR1AIP2,
MYL11, FGD6, LRRIQ1, TAF11, MPP7, TCERG1, B4GALT5, ANKEF1, DNPH1, IRF7, ASPM, CEP76, NR2E3, CCDC180, CIMIP5, VDAC3, NFE2L2, PCDHB5, ID3, SPATA1, ATP9A, REEP2, RAD54B, AURKAIP1, GPR150,
KIF2A, COPA, SNX30, POLR2J, CCDC122, TUT1, HESX1, ANKRD33B, FLOT2, BAHCC1, PRPF31, ZNF830, RPS3, EPB41L1, MTTP, RBM15, TIMP1, NEMP1, KLK6, SDC2, ANKRD42, GBP5, XKRX, ZNF688, PDE4A,
TSR2, SEPTIN1, DUOX1, RSPH4A, RPL27, RFX5, BTBD1, ABCC3, RPL37, GPR20, NOC4L, VEGFB, PTTG1IP, SLC7A5, QSOX2, DCUN1D2, PAQR6, MCOLN1, CYP1A1, CCDC192, NEFM, FUT1, PKNOX1, CCDC174, CEBPD,
BUD13, CDK12, ARF6, WFDC3, PIK3CB, UBE3C, WASHC5, LAMTOR4, INTS4, ZDHHC18, PARM1, AVPI1, NKIRAS2, IMMP2L, SHC3, DARS1, SPEF2, DESI2, ISX, MED8, ERVW-1, MED12, C6orf120, TJAP1, TMED8,
SMARCC1, WWC3, CDC42BPB, PHF6, MAP7D1, VCAM1, MLXIP, NUP88, TNRC18, HSPA9, GMPR, FBXO24, PRLR, AQP9, SLC49A4, C9orf40, TRUB1, TRAF6, DMAP1, TFB1M, ASCC3, G0S2, PKM, MEGF6, KCNH8,
TGFBR2, SPG11, CUEDC2, RPS17, RPUSD1, MARCHF10, CD163L1, CFTR, CHMP1B, BMPER, KCTD3, IPO9, HEXD, CNEP1R1, FCHSD1, ANAPC7, AKR1B15, TUBGCP6, ENPP1, COA5, CKAP2, C2CD4C, HIRA, GGT5, PFKFB3,
UBE2S, ASB6, PSAPL1, FLNC, H2AZ1, SNAP25, MLF1, DRC12, GMPPA, TSKU, SLC68A1, IQCE, HP1BP3, ZNF875, FAM229B, SESTD1, KIF4A, DDX60, SH2B1, CPT1A, FIGNL1, ZCCHC2, LBX2, CDK2, EXOC2,
TRMT1L, SMG1, ZKSCAN5, C1RL, PPP1R18, KRTAP6-1, FTSJ3, SPAG7, TPM3, GP1BB, MUC5AC, ABHD14B, ISCA2, GIGYF1, BCAT1, SPATA2L, TRNP1, CFAP97, TRA2B, ANGEL1, NAP1L5, ZNF264, PANX1, FBXW5, TRAJ10,
RBM15B, UAP1L1, PEX19, HNRNPF, GATD3B, ABT1, SNAPC3, NYAP1, PAX6, KLF2, NDUFC2-KCTD14, ADAM9, CCDC88A, CLDN25, ARID2, LRRC28, ESYT1, ZNF544, MCUB, IGKC, PHC1, HERC4, CLDN7, ZNF354B, RHCE,
TMEM214, FSAF1, TAF1, BCAS4, ADGRB3, LRRTM2, LRRC40, PRRC2C, SLC17A3, LMNB1, MMP24OS, FOXJ3, ADAR, NANOS3, DFFB, MYLK, ZNF569, NACC1, CTHRC1, STXBP3, GAS7, HSPA4L, TMEM165, ITPRID2, SCYGR7,
PCBP1, SCOC, DCUN1D5, PRPF38A, JOSD1, KRABD2, IQCC, MGAT2, CFAP126, CYB5R3, PIM3, APC, SEC61B, RASA3, PMM1, FBLN5, KRT79, SMARCA4, OCEL1, UGT1A10, USP21, CRTAP, HSD17B6, AGPS, MRPS25,
IFI6, TTC4, EPB41L2, SRGN, LUC7L2, NMD3, DNAJC24, MSRB1, GLRA1, ME3, CPSF7, MRPL49, AKAP17A, C11orf71, TELO2, CA13, SLC16A5, MTREX, ACP2, RAPGEF3, TTPA, NOPCHAP1, FBXL4, WNT1, POFUT2,
TM9SF4, TUT4, UBIAD1, ORMDL2, WDR83OS, GRTP1, FKBP15, USP49, TRAPPC3L, SLC27A3, RNF138, SMIM10L2A, TMEM242, P3H1, XRCC2, PI4KB, SAMTOR, CCDC18, NEDD1, KCNQ5, OSBPL5, CRYBA2, LRRC8A, ZSWIM3, STAC,
N4BP1, C5orf52, AMFR, MAPKAPK2, RIOK3, TLE5, IL5, ZFPL1, TRAV13-2, TLCD4, TMUB2, GSDMA, ARIH2OS, MRPS31, ALOXE3, SCARB2, MAT1A, ECM1, ZNF506, G3BP1, SMARCD2, RBM19, LCAT, CUL2, RHEBL1,
HIPK2, PCBD1, RPL26L1, LIG3, TACC2, ZNF385B, CSNK1E, KCNMB2, RIC1, IGHD3-10, RAB2B, SLC48A1, SEPHS2, FDXR, RAB12, KIRREL1, ABI1, DDIT4, MRPS10, ARHGEF18, ERP29, DIAPH3, ZNF500, GGNBP2, LSM5,
CNOT11, ELF3, SLX9, RPS6KA4, IGSF10, ISOC2, EPHA2, TUBB3, CABCOCO1, TBCEL, GNA11, PRKAR2A, EXOC3L1, STXBP5, TSPAN17, PTPN3, EEF2KMT, PXMP4, LHB, BAALC, CXXC4, IDNK, RIBC1, PSMD14, POLR2B,
UBL4B, PPP6C, OR8A1, LSS, MAP3K1, ZNF860, ATM, LRRK1, C8G, KLRK1, ZNF394, PARP2, ADIG, SYNJ2BP-COX16, ZNF598, ARL6IP6, APOO, TSSC4, ENO2, ALAD, TMEM150C, CDK5RAP2, H3C1, DLG5, BICRAL,
MGRN1, CREB5, ADGRG6, HAUS1, MAD1L1, NPC1, SERGEF, RWDD3, YY1AP1, ATP8A1, MKRN2OS, CCDC9, MLPH, PON1, C5orf34, EEF1AKMT4-ECE2, CRYZL1, PPM1N, FAM86B1, IQCB1, MMD, CDS2, CAPRIN2, HSPA4, RNF25,
ABHD2, AZIN1, QPRT, KCNAB2, LLGL1, HNRNPUL2, GARNL3, CLCN4, PRDX6, IDI1, MYLIP, EXOC1, EMX1, SNX24, PRPF40A, CHTF8, CFAP410, TRIM14, CALR3, COPS4, ERAP1, ZZZ3, CYBC1, APRT, ZNF554,
DPH5, FAXDC2, SELENOP, NIFK, PBLD, ACSS3, RNF180, ARAF, EMC2, CDH15, TMEM131, DCPS, DRC8, DNER, HSDL1, MATK, ZNF496, LTN1, HDAC10, GPR6, PRDM10, CINP, TMEM69, LAS1L, FIBP,
ARMC1, CA9, ARPC4, PSPH, RASGRF1, SNRPA1, EPCAM, ARSK, KLHL33, YY1, ERMN, SPSB2, RPS27AP5, SYT2, CHMP2B, SGSH, DPAGT1, SLC7A4, GOLGA8B, PLAG1, ADNP, UGGT2, FBXL17, ERI2, COL12A1,
NES, CACNG8, BGN, VCF1, FAM219A, CHCT1, MYO1B, ACP4, CNTLN, WTAP, CLCN3, TAF13, FAM107A, RTL6, IGDCC4, WDR41, CELF6, ZNF341, GREB1, TAAR1, ADAMTS1, SPATA17, CDK13, TRDMT1, HUWE1,
LRBA, PRPS2, CPED1, KIAA0408, RAB3GAP1, C19orf73, KRTAP2-4, FA2H, LRRC27, PNLIPRP1, VASH1, LZTFL1, BOP1, NACA, NKX3-2, CCDC25, ACAP3, LAMB2, TMEM254, NBEAL1, LRRFIP2, KRT85, GRHPR, GPR19, MBD3,
HNRNPL, PRRX2, DNALI1, ACTR3C, MTHFD1, CD151, GDF7, NUP62CL, BTRC, SFT2D1, SMARCD1, NLRP3, CSRNP1, SEMA5B, STK11IP, ELOVL2, SMUG1, UPP1, B3GALT6, LRRCC1, RNF146, NFATC4, GFAP, SRP68, POLR1F,
PAFAH1B1, TFPI2, MPDU1, SAMD4B, RSPH3, TCHHL1, FAM227B, PACRG, BPIFB4, MCMDC2, NT5E, ARFGEF3, CPA6, ENAM, CPN2, TMPPE, TSHZ3, FADS3, ZNF177, PLCB4, GTPBP3, PDZD11, HTR5A, RAPGEF1, CLIC3,
EPAS1, TP53RK, GUCY1A2, PSMD7, MACC1, LIPH, ENTPD2, BCL10, FMR1, PCOLCE2, KRT80, MRFAP1L1, ARHGEF17, APH1B, FRA10AC1, EIF4E, CLDND1, SARS2, GALE, MZT2B, ZNF12, TM7SF3, TWNK, OXT, EFHD1,
AK2, LMNTD2, EN2, SPAG8, ENTPD3, PAPOLG, CLEC3B, MINPP1, PSME2, DHX9, MID2, SLC26A6, LCA5L, ATXN7L2, SYPL1, BRD1, CHD8, ZCCHC18, FBXL20, GNPAT, TMEM161A, NBEAL2, GTF3C5, EIF3M, MSI1,
PRC1, PLS3, CDKN1B, SNRPG, CYTIP, CEP126, FKBP8, BSCL2, CD1C, RHBDL2, GSPT1, CARNS1, DEPDC7, PRSS22, GREB1L, EYA1, CTSC, ZMYM5, MTA3, FLRT3, TACO1, PMAIP1, RASA4B, CORO6, SGCA,
TMEM38B, PNRC1, CCDC14, AP2A1, TRPC7, PHTF1, DELE1, PTEN, REPS2, TMEM135, AHSA1, ATP1A4, ATG4C, ABHD8, CCNT1, PITPNM2, NUSAP1, FKBP14, HSD11B1L, IFT140, PCDH8, TNFRSF11B, RAB11B, DSTYK, CNKSR3,
NRP1, DYRK3, CPT1C, HSPA1B, UBALD1, WDR76, SLFN12, FZD8, KLF6, FAM182B, GTPBP2, NCKIPSD, VSTM5, RWDD2A, STAG2, CFAP96, SLC38A6, TRIM39, SOAT1, GTF2H3, RXFP1, NUAK1, DNAH14, HACD1, GTSE1,
LSM7, ESRP1, GIPR, IREB2, NARS1, IRGM, PSMG4, AHRR, GINM1, TIMM50, ANGEL2, TAB1, KIF3B, FOCAD, RND3, STPG4, GPR173, CDC20B, TMEM41B, GPX8, CCNT2, MRPS11, MEF2B, PCDHB13, MRAP2,
RNF38, DOCK7, DGUOK, ZNF490, TMEFF1, RBM26, ATP5F1C, BMP8A, RAP2A, TPRA1, CHURC1-FNTB, SLC25A20, ITPRIPL2, NPFFR2, NUMA1, TRAIP, DNAH3, EEF2K, HCFC2, COBLL1, YIPF6, ZFHX3, RSPO2, C1orf50, TMEM205,
SARAF, CSF1R, TMX1, LAPTM5, GPD1L, COX6C, ATP10D, PHF5A, LDOC1, NR3C1, FAM3A, FARSB, TAF5, ID2, SDF2L1, ATP6V0E2, SNRPB2, USP11, EEF1B2, XRN1, RNF19B, FANCA, RNF7, DDX39A, TBL1XR1,
NPM1, LYPLA2, MICOS10-NBL1, HSPE1, KIF21A, CPNE1, GTPBP1, COX5B, THBS1, SDSL, XDH, CSF2, CHST7, GLE1, JRK, ZNHIT3, HCN2, HINFP, PLK1, LIN37, NPR1, MTRF1L, CUL4A, FAM193B, CCM2,
EXT1, SHLD2, LARGE1, E2F1, ELAPOR2, AKT1S1, FAM177B, SLC26A8, TSHR, TTC12, IMMT, GGT1, PTPDC1, TMEM184A, HPX, RNASEK, SMPDL3B, MYD88, VCAN, ILDR2, TREX1, HDHD5, PYGB, STYK1, PLEKHG4,
GPBP1, GALNT16, DEF8, IGF2BP1, HERPUD1, AUH, NADK2, TFAP2A, C3orf70, TBPL1, SSX5, GPT2, SLC25A26, ZNF222, F13A1, AFG2A, IBTK, NDUFB3, MYH10, SMIM13, ZC3HC1, IPO13, BOD1L2, CYP4F8, BEND6,
CYB5D2, SPAST, PLCL1, PSD, GTF3C1, CDKN2D, DMXL1, DOHH, CNPPD1, MFSD2B, CAPS, SLC5A1, KAZN, PAXIP1, TMEM150A, LARGE2, CD22, ALG6, PLA2R1, MIF, ZNF383, ZNF846, BCAN, RIPK2, PEDS1,
RNF168, LTBR, PLP1, PPTC7, TNIK, FOXA1, ZSCAN30, AP5B1, RABL2B, PIWIL4, PLEKHF1, CSRNP3, CIC, HBP1, GRID1, CATSPERD, CCDC83, BMF, CAMK2G, ADAP1, DNASE1L3, TMEM63B, SLC30A1, ZNF561, GUSB,
ZNF304, ITGA7, FAS, VARS2, GRM2, MTCH2, CHMP3, DUS2, SRP9, DYNC2I1, CLDN5, ADAMTS5, MRPL15, KIFAP3, SAG, SLC25A36, SF3B1, TDRD10, NUCB1, ATP5F1B, MYO10, PLIN3, CROCC, PLA2G4A, NPL,
FOSL1, ADGB, BMAL2, CNOT9, IL11RA, TXNRD1, POLR3H, TTYH3, SCAMP1, ZNF213, ACAD11, EPN2, ZBTB6, ESD, TRMT61B, NDUFA1, SLC44A3, PARD6A, TXNDC12, ADRA2B, ARHGAP4, CACNA1S, C1GALT1, CCNO, PRKACB,
RTCB, LPCAT3, TMEM70, RHCG, GOLGB1, GRK2, MND1, SLC2A2, ADRA1D, MBD6, EMC3, MYBPH, KCNJ6, ZNF639, SLC25A30, LATS2, PPP1R13L, ADAMTSL4, WDR75, ECE2, ATP6V0A4, UBA2, ZNF582, DPP9, CNTFR,
CHGA, BMP6, RRAGA, B9D1, TMEM259, ZNF384, DHRS4, EIF4G3, SBK3, WDR55, PWP2, XRN2, ZNF175, DOCK3, FAT4, LRRC47, NCAM1, MYOZ3, EHF, FAM120AOS, HSPA2, MGST2, ZNF223, SAP18, GPRC5B,
PRDX5, MRPS28, FCHSD2, TYK2, LETM1, SYTL3, THUMPD3, KDF1, NECAP2, SS18, PRR3, TMEM60, L2HGDH, COQ8A, ANO3, WDR4, ADAM8, SBF1, ABHD10, CHI3L2, SPICE1, CABIN1, ISM1, PGD, FCHO2,
ADAM19, SDAD1, TNNI3K, CFAP184, DEAF1, TRPV3, RAG1, LIAS, TRIM47, RPL6, DYNC1H1, GJC1, ZNF302, FBXL14, PSME3, MT1X, IRAK4, UBXN7, MELK, RPL8, PEX2, ACSF3, LRRC24, HAT1, BORCS7,
S100A11, FABP4, MGAT1, SAAL1, MARCHF2, PNKD, UBA7, ZNF503, CACNA1A, SAXO2, EFCAB11, NBPF1, NMI, SLC19A2, DRD2, POLN, CEP57L1, ATAD2, RNF223, ST7L, TTC21A, HHAT, ZNF320, MEX3D, MAPK1,
SOWAHC, FSCN2, SLC1A2, LCOR, CYP46A1, ZNF189, IDH2, SSBP2, INO80E, UBA5, CREBRF, AP1S2, TOMM70, C17orf113, APCDD1, DUSP10, ST13, NATD1, CHD4, CDHR3, IGBP1, FLRT2, GPS2, RPL19, ZNF750,
CTC1, ITGA4, CCDC88C, TMCC1, DDX11, FAM204A, ZNF197, GNB4, POLK, RFPL2, ZMYND11, MRTFB, INMT-MINDY4, BHLHE41, PDK2, CHST2, NHP2, CNBD2, NID1, MTCP1, EIF4B, USP16, MLX, CWC15, DENND2D,
SLC22A4, RAPGEF6, SH3RF3, SDE2, TRIM6, RXFP4, ORMDL1, DKKL1, NPRL3, PPIG, PDE3A, SAA2-SAA4, MOSPD3, KRTAP5-7, PSRC1, ENOX2, MTX2, IL15RA, CTIF, EPHX4, PSEN1, KRR1, CACUL1, OAF, NUP35,
EIF5B, CBX2, SMIM29, FBXW8, PPP2R2C, BNIPL, FFAR2, DERPC, GLI1, CCDC33, NAV3, DNAH7, TIMM29, PCNX1, MED29, RGS7BP, SFXN3, ZFR, MYO1D, RBM34, NPAT, SLC67A1, ELAVL1, SERPINF1, WNT2,
TMEM37, SLC8B1, H4C1, SLC66A1LP, KCNQ2, CHTF18, LRRC14, EEF1A1, CHAC1, TRABD2A, MBD1, ELMO3, ARHGEF1, ZNF845, NINJ1, LRP4, CATIP, TP53BP1, DGCR6L, QRFP, ADAM10, BCKDK, TCEAL1, MS4A12, MOGAT1,
PIGX, INCA1, SVIL, MUSTN1, VHL, TXNDC17, NDUFAF5, SUPT3H, SLC10A7, RRP7A, PTPRN2, STC2, CCR10, INPP5B, TUBA8, BTBD2, CDK5RAP3, FJX1, EPSTI1, NSUN2, YOD1, TSFM, TRIM25, NEK3, CCDC136,
CDC42SE1, KATNA1, IRF2BP2, SLPI, THAP8, ABCD1, TMEM11, ZNF700, NCAM2, CNTNAP1, GTF2H5, HNRNPR, OSTC, TP53INP2, TMEM9B, GMEB1, MAPK12, ADAM20, ABCB8, CCDC191, ITSN1, CFAP52, ADO, LHFPL4, KIFC3,
STX8, MAF, LDHD, ZNF461, FAXC, ARL2BP, TRAF5, GPC4, SLC39A3, PLCH1, TOP6BL, PIGBOS1, NDUFA7, OPN5, ZNF575, SERPINA9, SLC25A6, LNX2, INPP5K, HAVCR2, ECSCR, MMP11, ABCF3, ZNF274, EIF4A3,
ZNF467, SPDEF, RAC1, CREM, ZNF782, UPK3B, ADI1, NSL1, TBC1D9B, KICS2, MESD, NBAS, DCSTAMP, HEY2, FCRLA, KISS1, CLPSL2, PLXDC2, ZSCAN16, ONECUT2, SBF2, ORM2, MIPEP, TRA2A, HPCAL4,
ERICH3, CCNB1IP1, RBP4, TGFBI, SPATA18, MVD, WRAP53, MYCBP2, TPPP3, ASF1A, FAIM2, E2F4, C12orf76, PPP2R2A, THOC2, G3BP2, ATP6AP2, PCDH7, MBTPS1, PNPLA7, ZNF445, PDHX, RPP30, NGFR, TRIM37,
SLC20A1, HGS, DDX3X, C4orf46, ELP1, LTAP1, LYPD5, PHF11, PAQR9, TMEM185A, CIDEB, NEDD4L, TTC23, MRPS17, FGFBP3, MYO19, ZNF511-PRAP1, IFITM10, TPP2, HILPDA, KRT14, RASGRP1, SLC15A4, POLR2K, TENT5B,
GTF2H1, WIPI2, LTC4S, GATAD1, ADIPOR2, AXIN1, RGS6, NASP, HNRNPC, CHD6, ZNF616, CLIC4, ETHE1, CBARP, GNG11, BPIFC, HSPA14, SSR3, ATXN2L, L3MBTL2, ELP5, TSTD2, MTMR10, TMEM275, BAG5,
C19orf44, ASMTL, LDB3, KDR, GALNS, SGMS2, STOM, CXCR3, RANBP9, NGDN, TRMT2A, RFLNB, UBE2L3, SLC22A2, GPATCH4, UBQLN2, ETV1, CLXN, XAF1, HCST, MXRA7, ATF7IP, PLSCR4, POC1B-GALNT4, VWA1,
H3-3A, PPP2R1A, BAK1, CYP2E1, DRAP1, MKNK1, PDLIM4, SLC15A2, INPP5D, HIC1, TMA16, FMN2, GARRE1, CORO7, ART5, SPARC, B3GNT9, KAT7, BGLAP, ZFP57, ATRIP, DTNA, TRAV18, COMTD1, TRPM2,
NAA16, APP, ZNF510, USB1, UPF2, LTV1, SMYD5, ZNF507, TMEM184B, NTAN1, RBMXL1, RNF139, INPP5E, PSD4, CENPF, CEND1, PLS1, HAAO, PRDM15, KIN, TP63, STRIP2, RXRA, NUDT6, FBXO16,
SMAD5, PDE10A, MATN2, RPL15, BEAN1, PRKAA1, CCDC106, SLC7A8, MOB3B, C14orf119, MAST4, COG2, PDLIM3, ANP32B, ZBTB21, HBA1, ARRDC4, CCN1, MUL1, NOP56, DNMBP, KBTBD8, GJA3, AMACR, TIMP4,
DIDO1, SLC12A1, EDARADD, BRME1, NKIRAS1, RMC1, HSPB2-C11orf52, CREBL2, ISCA1, NDP, KMT5C, RPS6KA5, IL10RB, VPS8, LRTM2, ALKBH3, LY75, ZNF514, TMEM14C, SENP8, PARL, CERCAM, SNX33, RTF1, PERM1,
TMEM64, CHN1, RPS23, CEBPE, ADCY1, BRD4, SNX3, C1orf87, ZNF488, IER5, METTL1, PLPBP, SQLE, BEND3, TRGV1, ELOVL4, ZNF778, ZNF227, AMIGO1, DYNC2I2, ATP6V0A1, GAS6, WNT16, NR6A1, TREH,
ANKRD28, URGCP, ZFP82, ADAMTSL3, SEL1L2, TLK1, KLHL17, SEMA5A, MDH2, KANSL2, PIP4P1, ZNF783, ABHD12, AP4E1, RBM23, NXF1, TNIP1, XBP1, YKT6, OGG1, CCDC157, PGC, KCTD7, KRTAP29-1, SERPINA12,
ZBTB8A, CEP128, DPY19L2, LIMS1, PECAM1, JPH2, RNF220, N4BP3, OLFML1, PSMB3, ZNF790, DDX43, CNST, RMDN1, SPAG5, KATNAL2, NBPF3, RNF5, CSPP1, TBC1D1, ATP6V0A2, CEP350, MAL2, TMEM87A, NKX1-2,
CR2, ARHGAP24, CHP1, HEBP2, EEF2, TUBA1A, C15orf40, SPPL2B, CNPY4, BAHD1, SRRM3, NUDT19, SEMA3E, TTLL7, ELP6, SEC31A, DHX30, MCUR1, CEP63, KCNH3, HSD17B12, PSD3, CCDC28B, LRRC37B, DNAJA2,
OFCC1, AK3, GSR, TMEM267, C1QL4, LRRC49, ALDH5A1, MGAT5, RBPMS, HFE, VMAC, PHYKPL, USP19, S100A3, IL17RB, AFMID, TMEM209, SYBU, ZNF322, RPP38, CACNA1H, CTNNA2, SLC39A1, NDFIP2, FAM91A1,
CYP39A1, CAMKK1, GDPD1, FASTKD1, RPL28, RBM3, GCHFR, ANKRD29, ANKRD26, SDHB, NALF1, PTGIR, ZC3H14, JKAMP, SCAI, PNPLA6, MOB4, PLEKHB1, CCL8, KRTAP4-2, TBX1, SH3GL3, LYSMD3, ZNF146, RAB26,
KIAA1217, SMU1, C4orf51, BCL2L11, ADGRA3, TNFSF9, EREG, KRT6A, PEX5, ATP2B1, EML5, RUNX2, PHB1, KCNG3, TCFL5, RPS20, HRH2, MAD2L1BP, MGP, CRNKL1, OCIAD1, PLXNA3, MDH1B, CEP41, PRSS2,
POLR2L, KRTAP20-1, VWA7, OXSR1, KPNA1, HTT, LGR4, HNRNPM, MYCT1, IL1B, CNOT4, SLC2A8, SMOX, AMPD3, CCR1, KANTR, HNMT, CNDP2, ZNF781, ACTR3, SYNRG, YWHAZ, GLIPR1L2, TTI2, EIF2AK3,
MYL10, SERINC5, ACER2, DMRTA1, RFX8, ZNF684, TRPC1, CDYL2, RPL10A, FOXA2, CLCN7, BZW2, RANBP2, TMCO6, RNASEK-C17orf49, TAP2, NFKB2, SNURF, MUC20, TBC1D32, CEP112, SPCS1, ENGASE, PREPL, ARTN,
LIPT1, SLC43A1, HIGD1A, GAST, TMED4, BRSK1, ARMC7, RERGL, PAM, ETV3, FERMT1, MKRN1, SNX1, ACHE, NUP214, STT3A, HOMER1, DNAJC1, MARCHF7, ANKHD1-EIF4EBP3, GLRX3, GAK, HRK, PABPN1, GPR75,
EEF1D, MINAR1, ZNF432, SCYGR8, CGAS, LIN7C, MAP3K6, DSCAML1, CHST11, SPMIP10, ATAD3A, SPPL3, GPR171, MEX3B, EPC1, RPS2, BTG1, MAP1B, DOC2A, SEC24D, NDUFB8, THRB, TXK, VCF2, MAB21L2,
PDIA3, GALNT3, SLC25A11, F2RL3, NEK11, TBL3, PRRX1, FASTKD3, YBX3, DLGAP5, RNASET2, CD24, POU3F1, PYROXD2, ATP8B3, RPL24, CD82, ZRANB3, SCN4A, RTL3, SETD1B, USP47, SERPINA5, NUDT21, MED20,
YPEL3, PIGB, SKA3, FLACC1, H2AC25, C1QTNF6, C8orf58, KMT2D, MYLK4, DPH3, SCMH1, RPL36A-HNRNPH2, RIC8A, KIAA2013, NGRN, ZNF547, KATNAL1, SERPINI1, TSPO, OAZ3, TMSB4X, AKR1E2, ESAM, MRFAP1, CPSF6,
GCKR, ZNF423, DENND1A, NANP, AURKA, ABCG1, DYNC1I2, TSTD3P, ANKRD50, MTFR1, SVBP, TBC1D14, MRAS, ZNF775, NTRK3, FAM89B, SIM2, ADH1B, RPUSD2, TMEM268, CFLAR, AFF4, SGF29, PIGG, ZNF248,
PSMB5, PARP16, SLC6A6, NEURL4, ANKRD16, GLIPR1L1, SFTPA2, SCD5, GGA2, COQ2, NACA2, DENND6B, RAB11FIP5, ZSCAN20, CDC25B, KNDC1, MDP1, ZNF138, BACH2, MRPL10, ERLIN1, VPS33A, DYNC1I1, NPNT, MTRNR2L3,
KHSRP, DEFA4, GJD3, MAMLD1, PYCR2, SPRING, GMPPB, BTF3L4, TMEM161B, CRYBG2, RASGRF2, FBXW9, CALB2, NAXE, PTPN21, DCP2, GSTM1, SRPRB, TTC6, DCAF15, PRIMA1, SMS, KCTD2, DOK3, METTL5,
EMC9, CORO2B, BLVRA, KRT16, PPP1CB, COX7A1, SYTL2, LRRC63, SANBR, LGALS1, CARF, LDB1, RNF214, PIK3C2A, NKX2-6, KLHL35, ELP2, TMEM238L, BET1, SUMF1, DOK1, IMPDH1, CCDC159, LRRTM1, CDK5R1,
CADM3, NUP98, UBLCP1, KCTD16, BEX1, PLLP, DNAJC16, ACBD6, PPP2R5E, BARX2, C6orf52, PPOX, PFDN1, SLC2A9, TXNL4A, ACVR2A, PAICS, GPR132, TRAV5, AUNIP, TTC8, EMC1, PPP1CC, GRIFIN, C12orf71,
JUP, GPR37L1, SPACDR, SHISA9, PODN, KCTD21, ZNF704
